Organism: Rattus norvegicus
Source: Rat Genome Database disease ontology annotations
Evidence codes: ISO sequence orthology

Genes annotated directly (1):
- F8 (coagulation factor VIII): ISO from OMIM; ISO from ClinVar PMID:10691849

Disease: X-Linked Thrombophilia due to Factor VIII Defect
A disease associated with markedly elevated F8 levels and severe thrombophilia. Caused by mutation in the F8 gene on chromosome Xq28.
Identifier: DOID:9003305
Synonyms: THPH13; THROMBOPHILIA, X-LINKED, DUE TO FACTOR 8 DEFECT
Parent terms: is a X-linked monogenic disease; is a thrombophilia
